# glucose-6-phosphatase activity

Organism: Canis lupus familiaris
Source: Gene Ontology annotations
Aspect: molecular function
Evidence codes: IBA biological aspect of ancestor; IEA electronic annotation; ISS sequence or structural similarity

Catalysis of the reaction: D-glucopyranose 6-phosphate + H2O = D-glucose + phosphate. D-glucopyranose is also known as D-glucose 6-phosphate.

Genes annotated directly (3):
- G6PC3 (glucose-6-phosphatase catalytic subunit 3): enables, IEA; IBA
- G6PC2 (glucose-6-phosphatase catalytic subunit 2): enables, IEA; IBA
- G6PC1 (glucose-6-phosphatase catalytic subunit 1): enables, IEA; IBA; ISS

Identifier: GO:0004346
Parent terms: is a sugar-terminal-phosphatase activity
